Organism: Homo sapiens
Source: KEA3, Cheng.PPI library
Content: binding partners compiled by Cheng and colleagues

Interacting proteins (13):
- CDK2 (cyclin dependent kinase 2)
- FYN (FYN proto-oncogene, Src family tyrosine kinase)
- ITGB2 (integrin subunit beta 2)
- MGMT (O-6-methylguanine-DNA methyltransferase)
- NFE2L2 (NFE2 like bZIP transcription factor 2)
- NUMB (NUMB endocytic adaptor protein)
- OCLN (occludin)
- PARD6A (par-6 family cell polarity regulator alpha)
- PRKD1 (protein kinase D1)
- PTPN11 (protein tyrosine phosphatase non-receptor type 11)
- SRC (SRC proto-oncogene, non-receptor tyrosine kinase)
- TSLIG1 (tRNA splicing ligase complex subunit 1)
- VHL (von Hippel-Lindau tumor suppressor)

Kinase: PRKCH (protein kinase C eta)
